Organism: Danio rerio
Source: FishEnrichr library GO Biological Process GeneRIF Predicted zscore
Set type: genes predicted for the term from their co-expression with genes already linked to it

Genes (78):
- hspg2 (heparan sulfate proteoglycan 2)
- frem1b (Fras1 related extracellular matrix 1b)
- lum (lumican)
- meis1b (Meis homeobox 1 b)
- notch1b (notch receptor 1b)
- fgfr1a (fibroblast growth factor receptor 1a)
- igfbp3 (insulin like growth factor binding protein 3)
- acvrl1 (activin A receptor like type 1)
- cdon (cell adhesion associated, oncogene regulated)
- col4a5 (collagen type IV alpha 5 chain)
- egfl7 (EGF like domain multiple 7)
- ackr3b (atypical chemokine receptor 3b)
- mdka (midkine a)
- kdrl (kinase insert domain receptor like)
- sox18 (SRY-box transcription factor 18)
- lamb1a (laminin subunit beta 1a)
- slit3 (slit homolog 3 (Drosophila))
- fgfr2 (fibroblast growth factor receptor 2)
- col18a1a (collagen type XVIII alpha 1 chain a)
- ehd1b (EH domain containing 1b)
- tmod4 (tropomodulin 4 (muscle))
- akt2 (AKT serine/threonine kinase 2)
- ism1 (isthmin 1)
- wls (Wnt ligand secretion mediator)
- epha4a (eph receptor A4a)
- flt1 (fms related receptor tyrosine kinase 1)
- col1a1b (collagen, type I, alpha 1b)
- myo1cb (myosin Ic, paralog b)
- rpl5a (ribosomal protein L5a)
- ybx1 (Y box binding protein 1)
- jam3b (junctional adhesion molecule 3b)
- col2a1b (collagen, type II, alpha 1b)
- vdac2 (voltage-dependent anion channel 2)
- cav1 (caveolin 1)
- cyp26b1 (cytochrome P450 family 26 subfamily B member 1)
- rock2a (rho-associated, coiled-coil containing protein kinase 2a)
- myo18ab (myosin XVIIIA b)
- ajuba (ajuba LIM protein)
- hey2 (hes related family bHLH transcription factor with YRPW motif 2)
- sox9a (SRY-box transcription factor 9a)
- yap1 (Yes1 associated transcriptional regulator)
- net1 (neuroepithelial cell transforming 1)
- fzd2 (frizzled class receptor 2)
- dlc (deltaC)
- myo1b (myosin IB)
- mybpc2b (myosin binding protein Cb)
- nr2f1a (nuclear receptor subfamily 2, group F, member 1a)
- amotl2a (angiomotin like 2a)
- pard6gb (par-6 family cell polarity regulator gamma b)
- boc (BOC cell adhesion associated, oncogene regulated)
- fabp7a (fatty acid binding protein 7, brain, a)
- rab11a (RAB11a, member RAS oncogene family)
- plod1a (procollagen-lysine, 2-oxoglutarate 5-dioxygenase 1a)
- mylpfa (myosin light chain, phosphorylatable, fast skeletal muscle a)
- fbn3 (fibrillin 3)
- tp63 (tumor protein p63)
- sparc (secreted protein, acidic, cysteine-rich (osteonectin))
- cd2ap (CD2 associated protein)
- kdr (kinase insert domain receptor (a type III receptor tyrosine kinase))
- tp53bp2a (tumor protein p53 binding protein, 2a)
- creb3l2 (cAMP responsive element binding protein 3 like 2)
- ephb4b (eph receptor B4b)
- klf6a (KLF transcription factor 6a)
- cemip2 (cell migration inducing hyaluronidase 2)
- myh10 (myosin, heavy chain 10, non-muscle)
- inppl1a (inositol polyphosphate phosphatase like 1a)
- vclb (vinculin b)
- tgfb3 (transforming growth factor, beta 3)
- tfap2a (transcription factor AP-2 alpha)
- gpc4 (glypican 4)
- krt8 (keratin 8)
- gas6 (growth arrest specific 6)
- flt4 (fms related receptor tyrosine kinase 4)
- naca (nascent polypeptide associated complex subunit alpha)
- dusp6 (dual specificity phosphatase 6)
- tie1 (tyrosine kinase with immunoglobulin-like and EGF-like domains 1)
- dtnba (dystrobrevin, beta a)
- col4a6 (collagen, type IV, alpha 6)

Gene set: regulation of vascular permeability (GO:0043114)
